Gene list: data from Transcriptomic analysis of autistic brain reveals convergent molecular pathology
Species: Homo sapiens
Database: Enrichr library Enrichr Users Contributed Lists 2020
Set type: gene lists contributed by users
Resource: https://maayanlab.cloud/Enrichr

Genes (910):
ABCA1, ABCA6, ABCA8, ABCC9, ABHD1, ABHD15, ABHD4, ABHD5, ACAA2, ACADS, ACSF2, ACSL5, ACTL6A, ADAMTS1, ADAMTS9, ADAMTSL4, ADGRE1, ADH1A, ADH1B, ADH1C, ADIPOR2, ADM, AGT, AGTRAP, AHCYL1,
AHSA2P, AIF1L, AKAP3, AKR1C1, AKR1C2, AKR1C3, AKR1C4, ALAS2, ALDH1A1, ALDH7A1, ALOX5, AMER2, ANGPT2, ANGPTL4, ANKRD22, ANKRD40, ANLN, ANO2, ANO6, ANP32B, ANTXR1, ANXA13, ANXA2, ANXA2P2, ANXA5,
ANXA9, AP3B1, APOBEC3B, APOBEC3D, APOBEC3F, APOBEC3G, APOBEC3H, APOC1, APOD, APOL6, AQP1, ARHGAP11A, ARHGAP19, ARHGAP30, ARHGEF1, ARHGEF10, ARHGEF37, ARHGEF6, ARID5A, ARRDC2, ARRDC3, ARRDC4, ARSI, ASAP3, ASPA,
ATAD3A, ATAD3B, ATAD3C, ATOH8, ATP11A, ATP11C, ATP6V0A4, ATP6V0E1, B2M, B3GAT2, B3GNT7, B4GALT1, BACE2, BACH1, BAG3, BAMBI, BAZ1A, BBX, BCAN, BCAS1, BCHE, BCL2L12, BCL3, BCL6, BDH2,
BEST3, BGN, BIRC3, BIRC5, BLM, BMP8A, BMP8B, BNIP2, BOK, BRCA1, BST2, C1QTNF6, C1R, C5, C8orf44-SGK3, CACFD1, CACNG4, CALCOCO2, CALCRL, CALD1, CAPN9, CASKIN2, CASP1, CASP4, CASP5,
CBFB, CCDC121, CCDC17, CCDC50, CCL2, CCNA2, CCND1, CCR1, CD180, CD22, CD248, CD300A, CD44, CD93, CDC45, CDH5, CDK2, CDKN1A, CDKN2C, CEBPD, CECR2, CENPB, CEP152, CFH, CFI,
CFLAR, CFTR, CHAD, CHI3L1, CHP2, CHST14, CHST3, CHST5, CHST6, CHSY1, CLCA4, CLDN11, CLDN15, CLDND1, CLEC1A, CLEC4E, CLN3, CMTM3, CMTM6, CNN3, COL20A1, COL4A1, COL4A4, COL4A5, COL8A1,
COL9A1, CP, CPA2, CPM, CPXM1, CR1, CR1L, CRISPLD2, CRTAP, CRYAB, CSF1, CSF3, CSF3R, CSPG4, CSRP2, CTDSP1, CXCL1, CXCL11, CXCL16, CXCL2, CXCL3, CXCR2, CYP27A1, CYP2J2, DAAM2,
DCAF12, DENND2A, DENND5A, DEPP1, DERA, DHTKD1, DISC1, DMRTA2, DNA2, DNAH11, DOCK1, DOCK5, DOK1, DPY19L3, DRAM1, DSC2, DTX3L, DYNC1LI2, DYNLT1, DYSF, E2F2, EBI3, ECHDC2, EDN1, EFEMP1,
EFHD1, EFNA1, ELF1, ELOVL7, EMILIN1, EMILIN2, EML3, EMP1, EMP2, ENPEP, EPB41L2, EPHA2, EPHX1, EPN2, EPS8, ERBB2, ERBIN, ERMN, EVI2B, EZH2, F2R, FAM107A, FAM107B, FAM111A, FAM114A1,
FAM124B, FAM167B, FAM181B, FAM241A, FBLIM1, FBXW4, FCGR1A, FCGR1BP, FCGR2A, FCGR3A, FCGR3B, FCGRT, FCHSD2, FERMT1, FGF1, FGF11, FIBIN, FLT1, FLT3LG, FMO4, FOSL1, FOXO4, FTL, FYB1, FYCO1,
FZD10, FZD2, FZD5, GAB1, GAB2, GAB4, GABPB2, GABRE, GADD45A, GADD45B, GAL3ST4, GALNT10, GALNT15, GAS2L3, GATA1, GBP1, GBP2, GBP3, GDNF, GDPD3, GEM, GFAP, GIMAP5, GJA4, GJB2,
GLIPR1L2, GLTP, GMNN, GNA12, GNG5, GNG5B, GNG8, GPC2, GPNMB, GPR146, GPR17, GPR4, GPRC5A, GPT2, GRAMD2B, GSDMD, GSTM2, GSX1, GYPC, GZMK, HADHB, HAMP, HAS2, HDAC1, HELZ2,
HEYL, HIBCH, HIP1, HIP1R, HIPK2, HK2, HMG20B, HMGN5, HMOX1, HNRNPF, HOXD3, HPN, HSD3B7, HSDL2, HSPB1, HSPG2, HVCN1, ICAM1, ID3, IFI30, IFI35, IFI44, IFIT1, IFIT1B, IFITM1,
IFITM2, IFITM3, IGDCC4, IGF2BP2, IGFBP7, IGFLR1, IKBIP, IKZF2, IL12A, IL13RA1, IL17RB, IL17RD, IL18R1, IL1R1, IL21R, IL2RG, IL33R, IL4R, IL6, IL6R, INAVA, IRAK4, IRF1, IRF7, IRF9,
ISG20, ITGA1, ITGA5, ITGB3, ITGB4, ITPKB, ITPRIP, JADE3, JPT2, JUP, KANK1, KAT2B, KCNE4, KCTD11, KCTD12, KEL, KHNYN, KIF13A, KIF18B, KIF19, KIF1C, KIF20A, KIF5B, KLF15, KLHL1,
KLHL5, KNOP1, KRT1, LACC1, LAT2, LATS2, LEAP2, LGALS3, LGALS3BP, LGALS4, LGALS9, LGALS9B, LGALS9C, LGR5, LHFPL3, LHPP, LIF, LILRA1, LILRA2, LILRA3, LILRA4, LILRA6, LILRB1, LILRB2, LILRB5,
LIMA1, LIMK2, LIMS1, LIPG, LITAF, LIX1, LLGL1, LPAR1, LPCAT2, LRP10, LRP2, LRRC1, LRRC25, LRRC32, LRRC37A, LRRC37A2, LRRC37A3, LRRC37B, LRRCC1, LRRN1, LTBR, LTF, LUZP2, LY75, LY75-CD302,
MAFF, MAGT1, MAML2, MAP3K1, MAP3K8, MAP4, MAP4K4, MAPKAPK2, MAPRE1, MARCKSL1, MATN3, MBNL3, MBOAT1, MBP, MCL1, MCM7, MDFI, MEGF11, MEIS1, MFNG, MGME1, MGST1, MIA, MID1IP1, MINDY1,
MLKL, MMP19, MMP2, MMRN1, MNDA, MOB3C, MOBP, MORC4, MPZL1, MPZL2, MROH5, MS4A14, MS4A4A, MS4A4E, MS4A7, MSN, MSX1, MT1X, MT2A, MTHFD2, MTURN, MTUS1, MUC1, MVP, MYBL2,
MYBPC1, MYD88, MYL12A, MYL12B, MYL3, MYO1F, MYO1G, MYOM1, MYOT, MYT1, NACC2, NAIP, NCF2, NCMAP, NDRG1, NECTIN2, NEDD4, NEK3, NEK7, NEU4, NFAM1, NFATC1, NFATC2, NFATC3, NFE2L2,
NFIA, NFKB2, NFKBIA, NFKBIZ, NID1, NKAIN4, NKX2-2, NLRC5, NMI, NOD2, NOL3, NPAS3, NPC2, NPL, NQO1, NR0B1, NTN1, NUAK2, NUPR1, NUSAP1, NXN, OLIG1, OLIG2, OMA1, OPHN1,
OSBPL11, OSMR, OTOS, P2RX7, P4HA1, PABPC1, PABPC1L, PABPC3, PADI2, PAFAH2, PAIP2B, PALLD, PAQR6, PARD3, PARP14, PARP4, PARP9, PCDH15, PCK1, PCOLCE2, PDE11A, PDGFRA, PDGFRL, PDK4, PDLIM1,
PDZK1IP1, PGF, PGPEP1, PHEX, PHF11, PHF19, PHGDH, PHLDA1, PHLDB1, PI15, PIK3AP1, PIP4K2A, PKP4, PLA1A, PLAC8, PLAUR, PLCD1, PLCD3, PLCL1, PLD2, PLEK, PLEKHA4, PLEKHB1, PLEKHG2, PLEKHH1,
PLEKHH2, PLIN1, PLIN2, PLIN3, PLPP4, PLPPR1, PLSCR1, PLSCR4, PLXDC2, PLXNB3, PNP, POLA1, POPDC1, POU2AF1, PPIC, PPM1N, PPP1R13L, PPP1R3B, PRKX, PRKY, PROM1, PRR11, PRRG4, PRRX2, PTGDS,
PTMA, PTP4A2, PTPN7, PTPRC, PTPRCAP, PTPRZ1, PTTG1IP, PXDC1, PXN, PYGL, PYHIN1, PYROXD2, QKI, RAB13, RAB20, RAC2, RAI14, RALGDS, RASGRP3, RASL12, RASSF2, RBL1, RBM47, RBPMS, RDH10,
RDX, REEP3, RELA, REST, RFTN2, RFX4, RGL3, RGS18, RHBDF1, RHBDF2, RHOBTB3, RHOC, RIBC1, RIN2, RNASE2, RNASE3, RNF122, RNF135, ROBO3, ROM1, RPL30, RPS28, RRM2, RTKN, RUFY4,
RUNX1, RUNX3, S100A10, S100A11, S100A16, S100A3, S100A8, S100A9, S100B, S100PBP, SALL1, SAMD11, SAMD9L, SAP25, SAPCD2, SASH3, SBNO2, SCAMP2, SCIN, SCN9A, SCRG1, SCUBE2, SELE, SELL, SEMA5A,
SERPINA3, SERPINB1, SERPINE1, SERPINH1, SERTAD1, SFN, SFT2D2, SGK1, SGK3, SGMS2, SH2D4A, SH3BP4, SH3TC1, SH3TC2, SHC4, SHROOM1, SHTN1, SINHCAF, SIPA1, SIX5, SLC11A1, SLC14A1, SLC15A3, SLC16A1, SLC16A9,
SLC1A5, SLC26A2, SLC40A1, SLC4A1, SLC4A5, SLC52A3, SLC5A9, SLC7A2, SLC9A3, SLC9A9, SLCO1A2, SLCO4A1, SLFN11, SLFN13, SLPI, SMAD9, SMARCC1, SMC4, SMIM10L1, SMO, SMOC1, SMOX, SMTN, SNAP23, SNX20,
SNX22, SNX33, SNX6, SOCS3, SOWAHC, SOX10, SOX11, SOX13, SOX3, SOX4, SOX6, SOX8, SP100, SP110, SPACDR, SPARC, SPATA13, SPATA6, SPTLC3, SPX, SQOR, SRGAP1, SRGN, SRPX, ST18,
ST6GALNAC3, STAT3, STC1, STK3, STK32A, STK32B, STOM, STON2, SUCLG2, SYTL4, SZRD1, TAGLN2, TAL1, TANC1, TAX1BP3, TBX6, TCEANC2, TCF12, TCF7L1, TCFL5, TCP11L2, TEAD2, TEAD3, TENT5C, TEP1,
TFEB, TFPI, TGFA, TGFB3, TGFBR1, TGIF1, TGIF2, TGM2, THBS1, TIMP1, TIMP4, TIPARP, TJAP1, TLR2, TLR5, TLR8, TM4SF1, TMBIM1, TMC2, TMEM100, TMEM102, TMEM156, TMEM176A, TMEM176B, TMEM218,
TMEM235, TMEM255A, TMEM273, TMEM45A, TMEM92, TMIGD3, TMPRSS5, TNFAIP3, TNFRSF10A, TNFRSF10B, TNFRSF10C, TNFRSF10D, TNFRSF1A, TNFRSF1B, TNFSF13B, TNFSF14, TNS2, TOB2, TOP2A, TP53, TP53INP1, TP53INP2, TP73, TRAF1, TRAF3IP2,
TRAF4, TRDN, TRIM38, TRIM56, TRIOBP, TRIP10, TRIP6, TROAP, TRPV4, TSPAN11, TSPAN6, TSPO, TTC23, TTC38, TUBA1C, TUBB6, TULP3, TYMP, UCP2, UNC13D, UNC5CL, USP3, USP54, VAMP3, VAMP5,
VAMP8, VANGL2, VASP, VCAN, VEGFC, VRK2, VSIR, VSX1, VWA3B, WASF2, WEE1, WIPF1, WNK1, WSCD1, WWTR1, YBX1, YBX3, YES1, ZBTB47, ZC3HAV1, ZCCHC24, ZDHHC11, ZDHHC11B, ZEB2, ZFHX3,
ZFP36, ZFP36L1, ZFP36L2, ZHX2, ZNF217, ZNF326, ZNF429, ZNF462, ZNF608, ZNF652
